# myopathy with myalgia, increased serum creatine kinase, and with or without episodic rhabdomyolysis 2

Organism: Danio rerio
Source: Alliance of Genome Resources disease annotations
Evidence codes: IEA electronic annotation

A muscular disease characterized by myalgia, muscle cramps, exercise intolerance, and increased serum creatine kinase with onset between the first and fourth decades of life that has material basis in heterozygous mutation in the DTNA gene on chromosome 18q12.

Associated genes (1):
- dtna (dystrobrevin, alpha): implicated via orthology, IEA based on DTNA (Hsa)

Identifier: DOID:0061184
Synonyms: MMCKR2
Parent terms: is a autosomal dominant disease; is a Myopathy with myalgia, increased serum creatine kinase, and with or without episodic rhabdomyolysis
